articular cartilage
Danio rerio, Alliance of Genome Resources curated wild-type expression

Cartilage of the lower jaw that give rise to a portion of the anguloarticular compound bone.

Identifier: ZFA:0001644
Synonyms: articular cartilages
Parent terms: is a pharyngeal arch cartilage
Aspect: zebrafish anatomy

Genes expressed here (1):
- prg4b (proteoglycan 4b): (Juvenile:Days 30-44, RNA in situ) PMID:27434666; (Adult, RNA in situ) PMID:27434666; 2 more
